Organism: Rattus norvegicus
Source: Rat Genome Database Pathway Ontology annotations
Evidence codes: ISO sequence orthology

Genes annotated directly: ISO from SMPDB (9):
- Abat (4-aminobutyrate aminotransferase)
- Aldh2 (aldehyde dehydrogenase 2 family member)
- Aldh6a1 (aldehyde dehydrogenase 6 family, member A1)
- Aoc3 (amine oxidase, copper containing 3)
- Cndp1 (carnosine dipeptidase 1)
- Dpyd (dihydropyrimidine dehydrogenase)
- Dpys (dihydropyrimidinase)
- Gad1 (glutamate decarboxylase 1)
- Upb1 (beta-ureidopropionase 1)

Pathway: GABA aminotransferase deficiency pathway
A condition caused by alterations in gamma aminobutyric acid metabolism due to defects in the 4-aminobutyrate aminotransferase enzyme.
Identifier: PW:0002095
Synonyms: gamma aminobutyric acid transaminase deficiency pathway
Parent terms: is a inborn error of amino acid metabolism pathway
